Organism: Schizosaccharomyces pombe
Source: Gene Ontology annotations
Aspect: biological process
Evidence codes: EXP inferred from experiment; IEA electronic annotation; IMP mutant phenotype; ISO sequence orthology

Genes annotated directly (6):
- pck2 (protein kinase C Pck2): involved in, IMP PMID:24498240; IEA
- mtl2 (protein Mtl2): involved in, ISO
- rho2 (Rho family GTPase Rho2): involved in, IMP PMID:24498240
- rho1 (Rho family GTPase Rho1): involved in, IMP PMID:19037094; IMP PMID:24498240
- rgf1 (RhoGEF family guanine nucleotide exchange factor Rgf1): involved in, EXP PMID:19037094
- pck1 (protein kinase C (PKC)-like Pck1): involved in, IMP (happens during cellular response to stress) PMID:24498240; IEA

GO term: positive regulation of cell integrity MAPK cascade
Any process that activates or increases the frequency, rate or extent of a cell integrity MAPK cascade.
Identifier: GO:1903139
Synonyms: positive regulation of cell wal integrity MAPK pathway; positive regulation of cell wall biogenesis, MAPKKK cascade; positive regulation of MAPK cascade involved in cell wall organization or biogenesis; positive regulation of MAPKKK cascade involved in cell wall biogenesis
Parent terms: is a positive regulation of stress-activated MAPK cascade; is a regulation of cell integrity MAPK cascade
Regulates: positively regulates cell integrity MAPK cascade
